# nuclear androgen receptor binding

Organism: Canis lupus familiaris
Source: Gene Ontology annotations
Aspect: molecular function
Evidence codes: IBA biological aspect of ancestor; IEA electronic annotation

Binding to a nuclear androgen receptor.

Genes annotated directly (1):
- DAXX (death domain associated protein): enables, IBA; IEA

Genes annotated directly: enables, IEA (13):
CALR DDX5 EP300 FOXH1 KDM1A PRKCB RNF14 RNF6 TCF21 TMF1 TRIM68 WIPI1 ZBTB7A

Identifier: GO:0050681
Synonyms: AR binding
Parent terms: is a nuclear receptor binding
